# ZNF415 (zinc finger protein 415)

Organism: Homo sapiens
Source: ChEA3, GTEx co-expression library
Content: the 300 genes whose expression follows the factor's most closely across GTEx samples

Co-expressed genes (300):
ZNF610, DNAJC18, AMZ2P1, OTUD6B-AS1, MPP2, DPY19L2P4, ZNF667-AS1, LINC00882, TCEA2, FAM135B, FRMD5, ULK2, AZIN2, ZNF177, C3orf18, EVI5L, FRS3, TRIM37, WDR55, SKP1, DYNLL2, GET1, ZNF569, ELF1, ZNF285,
FAM169A, NDRG3, DNAL1, HDGFL3, SH3GL3, MIR9-3HG, PTDSS2, RPRD1A, CALM2, TDRKH, BTRC, IFT38, UPF3A, RAB3IP, RNR2, MCF2, GRIK5, PPM1E, LRRC49, CCDC88A, SERP2, DZIP1, ANKRD13B, HLTF, SNHG33,
AP2B1, AMZ2, DCTN1, IGSF11, NCAM1, NME5, KLHDC3, ZNF233, ZNF571-AS1, PNMA1, CASC2, ZNF582-DT, TLCD5, KLHDC9, GPBP1, PHYHIPL, RNF14, RIPK1, RNFT2, ABI2, APBB1, CAMTA1, HDHD2, HDAC11, CLIC1,
ACSL6, ABCB9, CBX1, CDKL2, NR4A2, PAFAH1B1, FAM228B, NDRG4, SRSF12, DNAJC27-AS1, SLC25A41, GDPD1, ANK2, IGDCC3, MORF4L1, TTBK2, FAM216A, GRID2, IFT46, RUNDC3B, PIN1, ZFHX2, GNL1, KIF3A, CIBAR1,
ZCCHC17, IQCE, ASIC3, IQCK, DENND5B, TLCD3B, CDC42BPA, COA5, PCYT1B, MRFAP1, DOCK3, DNM3, CSRNP2, ZNF607, TCEAL5, ADORA1, MTMR9, KIFAP3, PURG, TTLL1, ZFP28, SCNN1D, CNNM1, SCD5, WASF3,
CFAP36, DZIP3, PAAF1, MFF, TMC7, PDE6D, ARHGAP21, SLC41A3, ARL3, ZNF428, FAHD2B, CD99P1, ZIM2-AS1, SYT9, APEX2, TRAPPC2L, TRIM17, LINC01649, RAB28, LNP1, ZNF470, CLASP2, DDX25, COLGALT2, ABHD8,
SYNDIG1, CASD1, FAM184A, IGIP, RND2, MIMT1, CYP51A1-AS1, EPB41L3, BTBD8, PEBP1, CTSF, USP46, CCDC92, THAP10, MEGF8, POMT1, NAPEPLD, NOL4, MATR3, ANKRD19P, PNMA8A, MCMDC2, IFT22, ROGDI, HABP4,
AP3M2, YWHAE, TRADD, LRRN3, RAB35, KIF5C, NTM, CSMD1, LINC02693, TRIM38, BEX4, RALYL, ARHGAP35, CEP15, CORO2B, RNF135, FAM241B, KCNJ9, ICA1L, ST8SIA5, OTUD7A, STPG1, WSCD1, PARD6A, CMC2,
ERICH1, ELF4, FAM161B, SSX2IP, KPNA5, VPS45, NRSN2, SNAP47, ABT1, C16orf46, FAM133A, FAM43B, FAM222A, DNM1L, BEND6, COPRS, TP53, PTPRD, NBPF1, PSD3, ERICH3, BEX3, JAKMIP2, CACNA1B, MBD2,
MAP6, DOC2A, ARHGAP33, PRKCZ, GPRASP3, PGBD5, PCDHA1, ABCG4, CADM1, AMIGO1, PAIP2, FAM168A, TCFL5, STMN1, WASF1, SCRN1, TSPYL4, FAM131B, ZNF302, TMEM9, PRTFDC1, RPS6KL1, PRKD2, CDIP1, NBEA,
ELAVL3, PPP1R9A, MAPK9, SUGT1, POLG, CHST10, ABCA17P, KLC1, APPBP2, RIMS2, LAS1L, PTBP1, RAB41, FAM229B, GALNT13, THOC6, WDR48, ASRGL1, NIPAL3, MAPK10, MAN2B1, DHX8, SEC61A2, CKAP5, RELA,
ABHD14A, RIPPLY2, PIP5K1C, MKKS, FN3K, CADM2, FUZ, NFKB1, DNER, TNFRSF10A, MAPRE2, TCEAL7, NR2F1-AS1, PPIL6, ZNF583, IQGAP1, CDK20, CACNG7, ATPAF1, ARL6, TP53TG5, LANCL2, GNAO1, ALDH16A1, CNTN1
